neuron projection membrane (GO:0032589)
Mus musculus, miEAA, GO Annotations indirect mature

microRNAs (20):
mmu-let-7b-5p mmu-miR-149-5p mmu-miR-297a-5p mmu-miR-3105-5p mmu-miR-329-3p mmu-miR-34b-5p mmu-miR-362-3p mmu-miR-425-5p mmu-miR-466d-5p mmu-miR-466f-3p mmu-miR-466i-3p mmu-miR-466i-5p mmu-miR-466k mmu-miR-466l-5p mmu-miR-466m-3p mmu-miR-466o-3p mmu-miR-5101 mmu-miR-590-3p mmu-miR-7b-5p mmu-miR-9-5p
